GO term: lateral element
Species: Rattus norvegicus
Database: Gene Ontology annotations
Description: A proteinaceous core found between sister chromatids during meiotic prophase.
Identifier: GO:0000800
Synonyms: axial element
Parent terms: is a cellular anatomical structure; part of synaptonemal complex
Aspect: cellular component
Evidence codes: IBA biological aspect of ancestor; IDA direct assay; IEA electronic annotation; ISO sequence orthology

Genes annotated directly (5):
- Mei4 (meiotic double-stranded break formation protein 4): is active in, IBA | located in, IEA; ISO
- Smc1a (structural maintenance of chromosomes 1A): located in, IDA PMID:10652260
- Sycp2 (synaptonemal complex protein 2): is active in, IBA | located in, IDA PMID:9933407; ISO
- Sycp2l (synaptonemal complex protein 2-like): is active in, IBA | located in, IEA; ISO
- Sycp3 (synaptonemal complex protein 3): located in, IDA PMID:9933407; ISO

Genes annotated directly: located in, ISO (7):
Brca1, Brca2, Incenp, Kash5, Rad51, Rpa1, Smc3

Genes annotated directly: located in, IEA; ISO (6):
Smc1b Dmc1 Rad21l1 Stag3 Blm Rec8
